Organism: Mus musculus
Source: miEAA, miRTarBase mature

microRNAs (6):
mmu-miR-129-5p, mmu-miR-1958, mmu-miR-369-3p, mmu-miR-374c-5p, mmu-miR-511-5p, mmu-miR-712-5p

microRNA set: Hao1
